Disease: peroxisome biogenesis disorder 14B
Species: Xenopus laevis
Database: Alliance of Genome Resources disease annotations
Description: A peroxisome biogenesis disorder that is characterized clinically by mild intellectual disability, congenital cataracts, progressive hearing loss, and polyneuropathy and that has material basis in homozygous mutation in the PEX11B gene on chromosome 1q21.
Identifier: DOID:0081274
Synonyms: PEX11B-RELATED CONDITION; PEX14B
Parent terms: is a autosomal recessive disease; is a Peroxisome Biogenesis Disorder, Complementation Group 14
Evidence codes: IEA electronic annotation

Associated genes (2):
- pex11b.L (peroxisomal biogenesis factor 11 beta L homeolog): implicated via orthology, IEA based on PEX11B (Hsa)
- pex11b.S (peroxisomal biogenesis factor 11 beta S homeolog): implicated via orthology, IEA based on PEX11B (Hsa)
